Organism: Arabidopsis thaliana
Source: Gene Ontology annotations
Aspect: molecular function
Evidence codes: IDA direct assay; IEA electronic annotation; IMP mutant phenotype; ISS sequence or structural similarity; TAS traceable author statement

Genes annotated directly (7):
- CKX5: enables, TAS PMID:14555694; IEA; ISS
- CKX3: enables, TAS PMID:14555694; TAS PMID:16139211; IDA PMID:20825956; IEA
- CKX6: enables, TAS PMID:14555694; IEA; ISS
- CKX7: enables, TAS PMID:14555694; IDA PMID:20825956; IEA
- CKX1: enables, IMP PMID:14555694; IDA PMID:20825956; IEA
- CKX4: enables, TAS PMID:14555694; IEA
- CKX2: enables, IMP PMID:14555694; IEA

GO term: cytokinin dehydrogenase activity
Catalysis of the reaction: N6-dimethylallyladenine + acceptor + H2O = adenine + 3-methylbut-2-enal + reduced electron acceptor.
Identifier: GO:0019139
Parent terms: is a oxidoreductase activity, acting on the CH-NH group of donors
